# grn (grain)

Organism: Drosophila melanogaster
Source: TFLink, small- and large-scale evidence

Targets (47):
- ACC (Acetyl-CoA carboxylase)
- Acsl (Acyl-CoA synthetase long-chain)
- Acsl-RA
- Agpat2 (1-Acylglycerol-3-phosphate O-acyltransferase 2)
- Agpat4 (1-Acylglycerol-3-phosphate O-acyltransferase 4)
- BcDNA.GH02712
- CG10300 (uncharacterized protein)
- CG11198-RA
- CG14853 (uncharacterized protein)
- CG15152 (uncharacterized protein)
- CG17664-RA
- CG1941 (uncharacterized protein)
- CG30492
- CG30492-RE
- CG32483 (uncharacterized protein)
- CG32717-RA
- CG42249 (uncharacterized protein)
- CG42335 (uncharacterized protein)
- CG42335-RC
- CG5550 (uncharacterized protein)
- CG5845
- CG6847 (uncharacterized protein)
- CG8043 (uncharacterized protein)
- CG9331 (uncharacterized protein)
- CG9498 (uncharacterized protein)
- CNT2 (Concentrative nucleoside transporter 2)
- Cyp4e2 (Cytochrome P450 4e2)
- Doa (Darkener of apricot)
- Eglp2 (Entomoglyceroporin 2)
- Eip75B (Ecdysone-induced protein 75B)
- gas (gasoline)
- Hnf4 (Hepatocyte nuclear factor 4)
- Jon65Aiv (Jonah 65Aiv)
- M7BP (Myosin-7a binding protein)
- Nup44A (Nucleoporin at 44A)
- PGRP-LB (Peptidoglycan recognition protein LB)
- RabX6 (RabX6)
- Reph (Regulator of eph expression)
- SamDC (S-adenosylmethionine decarboxylase)
- sdt (stardust)
- sdt-RB
- Tehao (tehao)
- Tehao-RA
- Top3beta (Topoisomerase 3beta)
- ush (u-shaped)
- wuho (wuho)
- Zasp52 (Z band alternatively spliced PDZ-motif protein 52)
